# TG(14:0/20:5(5Z,8Z,11Z,14Z,17Z)/22:5(4Z,7Z,10Z,13Z,16Z))

Organism: Homo sapiens
Source: Harmonizome dataset HMDB Metabolites of Enzymes
Set type: metabolite
Association: protein-metabolite associations by manual literature curation
Measurement: association by literature curation

Genes (34):
MOGAT2, LIPF, MTTP, CETP, PNLIPRP2, APOE, LPL, APOB, LIPC, PNLIP, APOA1, LIPA, CPT1B, CPT2, DGAT1, CES1, CD36, LIPE, PLB1, APOC3, LIPG, PNPLA3, APOA5, P4HB, MGLL,
CPT1A, PNPLA4, DGAT2, MOGAT3, SLC27A1, APOA4, PNLIPRP1, CEL, MOGAT1

Link: http://www.hmdb.ca/metabolites/HMDB42863
